Lineus lacteus: curated Gene Ontology annotations
Source: UniProt-GOA
Evidence codes: ISS sequence or structural similarity

extracellular region (cellular component, GO:0005576)
- P0DQS4 (Nemertide alpha-3): located in, ISS
